AKP-001
Homo sapiens, Probes & Drugs

Targets (4):
- MAPK10 (mitogen-activated protein kinase 10): biochemical pActivity 6.24
- MAPK11 (mitogen-activated protein kinase 11): biochemical pActivity 6.49
- MAPK14 (mitogen-activated protein kinase 14): biochemical pActivity 7.96
- MAPK9 (mitogen-activated protein kinase 9): biochemical pActivity 6.7
